Citrullus lanatus: curated Gene Ontology annotations
Source: UniProt-GOA
Evidence codes: IDA direct assay; IMP mutant phenotype; ISS sequence or structural similarity

cytoplasm (cellular component, GO:0005737)
- eIF4E (Eukaryotic translation initiation factor 4E-1): located in, ISS

cytoskeleton (cellular component, GO:0005856)
- Q5XWE1 (Profilin): located in, ISS

nucleus (cellular component, GO:0005634)
- eIF4E: located in, ISS

defense response to virus (biological process, GO:0051607)
- eIF4E: involved in, IMP PMID:19820912; involved in, ISS

translational initiation (biological process, GO:0006413)
- eIF4E: involved in, ISS

RNA binding (molecular function, GO:0003723)
- eIF4E: enables, ISS

actin monomer binding (molecular function, GO:0003785)
- Q5XWE1: enables, ISS

proline-rich region binding (molecular function, GO:0070064)
- Q5XWE1: enables, IDA PMID:20484919

translation initiation factor activity (molecular function, GO:0003743)
- eIF4E: enables, ISS
